Organism: Homo sapiens
Source: Alliance of Genome Resources disease annotations
Evidence codes: IAGP association of genotype and phenotype

Associated genes (1):
- ZNF335 (zinc finger protein 335): implicated, IAGP

Disease: primary autosomal recessive microcephaly 10
A primary autosomal recessive microcephaly that has material basis in homozygous or compound heterozygous mutation in the ZNF335 gene on chromosome 20q13.
Identifier: DOID:0070294
Synonyms: MCPH10; MICROCEPHALIC PRIMORDIAL DWARFISM DUE TO ZNF335 DEFICIENCY; ZNF335-RELATED CONDITION
Parent terms: is a autosomal recessive primary microcephaly
